Organism: Danio rerio
Source: Alliance of Genome Resources disease annotations
Evidence codes: IEA electronic annotation

Associated genes (1):
- rfc1 (replication factor C (activator 1) 1): implicated via orthology, IEA based on RFC1 (Hsa)

Disease: cerebellar ataxia, neuropathy, and vestibular areflexia syndrome
A syndrome characterized by adult onset of features ranging from isolated sensory peripheral neuropathy to slowly progressive cerebellar ataxia, neuropathy, and vestibular areflexia that has material basis in homozygous or compound heterozygous pentanucleotide repeat expansion or truncation mutations in the RFC1 gene on chromosome 4p14. Additional associated features include cough and gastroesophageal reflux.
Identifier: DOID:0070148
Synonyms: CANVAS; CEREBELLAR ATAXIA WITH NEUROPATHY AND BILATERAL VESTIBULAR AREFLEXIA SYNDROME; hereditary sensory and autonomic neuropathy type 1B; hereditary sensory and autonomic neuropathy, type IB; hereditary sensory and autonomic neuropathy, type I, with cough and gastroesophageal reflux; hereditary sensory neuropathy type 1B
Parent terms: is a hereditary sensory and autonomic neuropathy; is a autosomal recessive disease; is a cerebellar ataxia; is a syndrome; is a gastroesophageal reflux disease; is a Bilateral Vestibulopathy; is a Cough
